MYL6B (Homo sapiens): relations recorded in curated interaction databases

MYL6B interacts with ACTB (IntAct/BioGRID) [PMID 26496610]; ANLN (IntAct/BioGRID) [PMID 26496610, 31586073]; ARHGEF7 (BioGRID) [PMID 32203420]; ATF3 (IntAct/BioGRID) [PMID 30833792]; BMI1 (IntAct) [PMID 34316702]; BRD3 (BioGRID) [PMID 30554943]; BTF3 (BioGRID) [PMID 33644029]; C11orf58 (BioGRID) [PMID 22939629]; CALM1 (BioGRID) [PMID 27173435, 35271311]; CALM2 (IntAct/BioGRID) [PMID 27173435, 35271311]; CALM3 (BioGRID) [PMID 27173435, 35271311]; CAPZA2 (IntAct/BioGRID) [PMID 26496610]; CCDC8 (BioGRID) [PMID 24711643]; CDC42 (BioGRID) [PMID 35271311]; CDK5RAP2 (IntAct) [PMID 35709258]; CEP57 (BioGRID) [PMID 23443559]; CEP63 (IntAct) [PMID 35709258]; CEP76 (BioGRID) [PMID 23443559]; CFTR (IntAct) [PMID 29924966]; CHMP4B (BioGRID) [PMID 31586073]; CIT (BioGRID) [PMID 31586073]; CUL1 (BioGRID) [PMID 21145461]; CUL3 (BioGRID) [PMID 35563538]; DTX3 (BioGRID) [PMID 33403043]; DUX4 (IntAct/BioGRID) [PMID 26816005].
MYL6B interacts with DYNC1I2 (BioGRID) [PMID 28718761]; ECT2 (BioGRID) [PMID 31586073]; ESR1 (IntAct/BioGRID) [PMID 21182205]; FARP1 (BioGRID) [PMID 32203420]; FBXW7 (BioGRID) [PMID 33658012]; FGD5 (BioGRID) [PMID 33762435]; FHIP1B (IntAct/BioGRID) [PMID 34882091]; FOS (IntAct/BioGRID) [PMID 35140242]; FOXO1 (BioGRID) [PMID 36964488]; HDAC6 (BioGRID) [PMID 35676659]; HEXIM1 (BioGRID) [PMID 29845934]; HMGB1 (IntAct/BioGRID) [PMID 32203420]; HNF4A (BIND) [PMID 14988562]; HSPA5 (BioGRID) [PMID 36042349]; HUWE1 (BioGRID) [PMID 25147182]; IQGAP1 (IntAct/BioGRID) [PMID 21428964, 26496610, 35271311]; IQGAP3 (BioGRID) [PMID 35271311]; ISG15 (BioGRID) [PMID 33024031]; JUN (IntAct) [PMID 25609649]; KIF14 (BioGRID) [PMID 31586073]; KIF20A (BioGRID) [PMID 31586073]; LARP7 (BioGRID) [PMID 29845934]; MAPT (IntAct) [PMID 26269332]; MDM2 (BioGRID) [PMID 29439719]; MEPCE (BioGRID) [PMID 29845934].
MYL6B interacts with MMGT1 (BioGRID) [PMID 27342126]; MYC (BioGRID) [PMID 35013218]; MYCN (BioGRID) [PMID 35013218]; MYH10 (BioGRID) [PMID 35271311]; MYH14 (BioGRID) [PMID 35271311]; MYH9 (IntAct/BioGRID) [PMID 26496610, 35271311]; MYL12A (BioGRID) [PMID 35271311]; MYL12B (BioGRID) [PMID 35271311]; MYL6 (IntAct/BioGRID) [PMID 22939629, 28514442, 33961781, 35271311]; MYL9 (BioGRID) [PMID 35271311]; MYO18A (IntAct/BioGRID) [PMID 26496610]; MYO19 (IntAct/BioGRID) [PMID 26496610]; MYO5A (BIND) [PMID 14508494, 15510214]; MYO6 (BioGRID) [PMID 35271311]; MYO9A (BioGRID) [PMID 32203420]; MYO9B (BioGRID) [PMID 35271311]; NCKAP1 (BioGRID) [PMID 35271311]; NET1 (BioGRID) [PMID 32203420]; NGB (BioGRID) [PMID 31405213]; OCRL (BioGRID) [PMID 32203420]; PAN2 (BioGRID) [PMID 23398456]; PDLIM7 (IntAct/BioGRID) [PMID 26496610]; PHB1 (BioGRID) [PMID 27025967]; PLEKHA4 (BioGRID) [PMID 31091453]; PRC1 (BioGRID) [PMID 31586073].
MYL6B interacts with RAC1 (IntAct/BioGRID) [PMID 27173435, 31871319]; RAF1 (BioGRID) [PMID 36244648]; RBM39 (BioGRID) [PMID 28302793]; RECQL4 (BioGRID) [PMID 29229926]; RHOB (BioGRID) [PMID 31871319]; RHOBTB2 (BioGRID) [PMID 31871319]; RHOD (BioGRID) [PMID 31871319]; RHOF (BioGRID) [PMID 31871319]; RHOG (IntAct) [PMID 33513601]; RHOH (BioGRID) [PMID 31871319]; RHOV (BioGRID) [PMID 31871319]; RIGI (BioGRID) [PMID 32513696]; RIPK3 (IntAct) [PMID 14743216]; RNF144A (BioGRID) [PMID 29212245]; RNF2 (BioGRID) [PMID 24457600]; SLFN11 (BioGRID) [PMID 33863777]; SOX2 (BioGRID) [PMID 21280222]; SP1 (BioGRID) [PMID 22266860]; SPA17 (IntAct/BioGRID) [PMID 25416956, 26186194, 28514442, 32296183, 33961781]; STAT1 (IntAct/BioGRID) [PMID 35140242]; TAGLN (IntAct) [PMID 32774160]; TCF3 (BioGRID) [PMID 22354994]; TFCP2 (BioGRID) [PMID 31501420]; TMPO (BioGRID) [PMID 28902428]; TNF (BioGRID) [PMID 27545878].
MYL6B interacts with TP53 (BioGRID) [PMID 29439719]; TRIM37 (BioGRID) [PMID 33194618]; TRIM67 (BioGRID) [PMID 36215168]; UBE2A (BioGRID) [PMID 28031328]; USP11 (BioGRID) [PMID 36490346]; USP46 (IntAct) [PMID 19615732]; WDR77 (BioGRID) [PMID 28977470]; YAP1 (BioGRID) [PMID 31501420].